Organism: Homo sapiens
Source: Human Phenotype Ontology gene annotations
Further genes annotated only to more specific terms: 306

Genes with this phenotype in their diseases (1):
- FMO3 (flavin containing dimethylaniline monoxygenase 3): Severe primary trimethylaminuria (ORPHA:468726, frequent)

Phenotype: Dysregulated negative emotional state
An emotional state characterized by excessive, persistent, or contextually inappropriate negative inner experiences involving emotional arousal and valence. These experiences are often associated with negative perceptions of the self, the future, the past, or the surrounding environment, and may include affective bias such as interpreting neutral or ambiguous stimuli as negative. The intensity, duration, or impact of the state exceeds what would be expected for the individual based on their baseline emotional functioning, the context, cultural norms, or situational triggers, or when it persists despite efforts at self-regulation.
Identifier: HP:0031467
Synonyms: Feeling bad; Feeling out of sorts; Foul mood; Gloomy mood; In a funk; Negative attitude
Parent terms: is a Abnormal emotional state
Child terms with annotated genes: Irritability (303); Anger (8); Dysphoria (1)
